Organism: Arabidopsis thaliana
Source: Gene Ontology annotations
Aspect: biological process
Evidence codes: IDA direct assay

Genes annotated directly (1):
- AT1G19740 (ATP-dependent protease La (LON) domain protein): acts upstream of or within, IDA PMID:31701529

GO term: regulation of hydrogen peroxide catabolic process
Any process that modulates the frequency, rate or extent of hydrogen peroxide catabolic process.
Identifier: GO:2000295
Synonyms: regulation of H2O2 catabolic process; regulation of hydrogen peroxide breakdown; regulation of hydrogen peroxide catabolism; regulation of hydrogen peroxide degradation
Parent terms: is a regulation of catabolic process; is a regulation of hydrogen peroxide metabolic process
Regulates: regulates hydrogen peroxide catabolic process
